Organism: Homo sapiens
Source: Probes & Drugs

Targets (24):
- MAPK1 (mitogen-activated protein kinase 1): biochemical pActivity 4.4
- PHKA2 (phosphorylase kinase regulatory subunit alpha 2): biochemical pActivity 5.42
- TGR: biochemical pActivity 5.9
- HIF1A (hypoxia inducible factor 1 subunit alpha): biochemical pActivity 5.4
- FBXO3 (F-box protein 3): biochemical pActivity 4.8
- ALDH1A1 (aldehyde dehydrogenase 1 family member A1): biochemical pActivity 5.1
- NPSR1 (neuropeptide S receptor 1): biochemical pActivity 4.9
- G6PD (glucose-6-phosphate dehydrogenase): biochemical pActivity 4.96
- CYP2C19 (cytochrome P450 family 2 subfamily C member 19): biochemical pActivity 6.1
- LEF: biochemical pActivity 5.3
- AMPC: biochemical pActivity 4.2
- CCR6 (C-C motif chemokine receptor 6): biochemical pActivity 4.79
- HSD17B10 (hydroxysteroid 17-beta dehydrogenase 10): biochemical pActivity 6.2
- MAPT (microtubule associated protein tau): biochemical pActivity 5.05
- KDM4E (lysine demethylase 4E): biochemical pActivity 5.15
- RORC (RAR related orphan receptor C): biochemical pActivity 4.97
- ALOX15 (arachidonate 15-lipoxygenase): biochemical pActivity 5.8
- CYP2C9 (cytochrome P450 family 2 subfamily C member 9): biochemical pActivity 5.9
- CYP3A4 (cytochrome P450 family 3 subfamily A member 4): biochemical pActivity 5.8
- ALOX12 (arachidonate 12-lipoxygenase, 12S type): biochemical pActivity 6.2
- CYP1A2 (cytochrome P450 family 1 subfamily A member 2): biochemical pActivity 5.4
- PKM (pyruvate kinase M1/2): biochemical pActivity 4.4
- FFP: biochemical pActivity 5.6
- HPGD (15-hydroxyprostaglandin dehydrogenase): biochemical pActivity 5.55

Compound: NSC2805
